Organism: Homo sapiens
Source: Alliance of Genome Resources disease annotations
Evidence codes: IAGP association of genotype and phenotype; IEA electronic annotation

Associated genes (3):
- NSMCE2 (NSE2 SUMO ligase component of SMC5/6 complex): implicated via orthology, IEA based on Nsmce2 (Mmu)
- DNA2 (DNA replication helicase/nuclease 2): implicated via orthology, IEA based on DNA2 (Sce)
- BLM (BLM RecQ like helicase): implicated, IAGP PMID:10779560; IAGP PMID:9388480; IAGP | implicated via orthology, IEA based on Blm (Dme), Blm (Mmu), SGS1 (Sce), him-6 (Cel)

Disease: Bloom syndrome
A syndrome characterized by sun sensitivity, short stature, predisposition to the development of cancer and genomic instability.
Identifier: DOID:2717
Synonyms: BLM; BLM-RELATED CONDITION; Bloom's syndrome; Bloom-Torre-Machacek syndrome; BLS; BS
Parent terms: is a autosomal recessive disease; is a DNA Repair-Deficiency Disorders; is a Microcephaly, Growth Restriction, and Increased Sister Chromatid Exchange
